Pathway Commons Protein-Protein Interactions
Organism: Homo sapiens
Source: Harmonizome
Protein-protein interactions from low-throughput or high-throughput studies aggregated by Pathway Commons from the following databases: Reactome, NCI Pathways, PhosphoSite, HumanCyc, HPRD, PANTHER, DIP, BioGRID, IntAct, BIND, Transfac, MiRTarBase, Drugbank, Recon X, Comparative Toxicogenomics Database, and KEGG

## ALOX12B
arachidonate 12-lipoxygenase, 12R type. This gene encodes an enzyme involved in the converstion of arachidonic acid to 12R-hydroxyeicosatetraenoic acid. Mutations in this gene are associated with nonbullous congenital ichthyosiform erythroderma. [provided by RefSeq, Jul 2008] (NCBI Entrez Gene Database, 242)
Genes: ALOXE3, KRT5, LMNA, TGM1

## FAM43B
family with sequence similarity 43, member B.  (NCBI Entrez Gene Database, 163933)
Genes: UBC

## ARRDC2
arrestin domain containing 2.  (NCBI Entrez Gene Database, 27106)
Genes: WWP1

## ZNF615
zinc finger protein 615.  (NCBI Entrez Gene Database, 284370)
Genes: UBC

## RNF152
ring finger protein 152.  (NCBI Entrez Gene Database, 220441)
Genes: CROCC, UBE2E1, UBE2N, UBE2W

## EXD1
exonuclease 3'-5' domain containing 1.  (NCBI Entrez Gene Database, 161829)
Genes: UBC

## TMEM164
transmembrane protein 164.  (NCBI Entrez Gene Database, 84187)
Genes: UBC

## TMEM86A
transmembrane protein 86A.  (NCBI Entrez Gene Database, 144110)
Genes: UBD

## RFPL4B
ret finger protein-like 4B.  (NCBI Entrez Gene Database, 442247)
Genes: UBC

## FAM102B
family with sequence similarity 102, member B.  (NCBI Entrez Gene Database, 284611)
Genes: ELAVL1

## LCMT2
leucine carboxyl methyltransferase 2. The protein encoded by this intronless gene belongs to the highly variable methyltransferase superfamily. This gene is the inferred homolog of the Saccharomyces cerevisiae carboxymethyltransferase gene PPM2 that is essential for the synthesis of the hypermodified guanosine Wybutosine (yW). [provided by RefSeq, Jul 2008] (NCBI Entrez Gene Database, 9836)
Genes: HNF4A, UBC

## SGTB
small glutamine-rich tetratricopeptide repeat (TPR)-containing, beta.  (NCBI Entrez Gene Database, 54557)
Genes: EFEMP2, LAMP3, PPIB, RAI2, SERPINI2, UBC

## ZNF658
zinc finger protein 658.  (NCBI Entrez Gene Database, 26149)
Genes: NRF1

## IGSF10
immunoglobulin superfamily, member 10.  (NCBI Entrez Gene Database, 285313)
Genes: APP

## TP53TG5
TP53 target 5.  (NCBI Entrez Gene Database, 27296)
Genes: APP, HNF4A

## ZNF439
zinc finger protein 439.  (NCBI Entrez Gene Database, 90594)
Genes: KRTAP4-12, MDFI, MTUS2, UBC

## FIGNL2
fidgetin-like 2.  (NCBI Entrez Gene Database, 401720)
Genes: NRF1

## GTPBP6
GTP binding protein 6 (putative). This gene encodes a GTP binding protein and is located in the pseudoautosomal region (PAR) at the end of the short arms of the X and Y chromosomes. [provided by RefSeq, Nov 2011] (NCBI Entrez Gene Database, 8225)
Genes: UBC

## FOXR2
forkhead box R2.  (NCBI Entrez Gene Database, 139628)
Genes: SUV39H1

## JMJD4
jumonji domain containing 4.  (NCBI Entrez Gene Database, 65094)
Genes: H4C6, NRF1, SPAG8, UBC

## LRFN2
leucine rich repeat and fibronectin type III domain containing 2.  (NCBI Entrez Gene Database, 57497)
Genes: CUL3

## TM4SF19
transmembrane 4 L six family member 19.  (NCBI Entrez Gene Database, 116211)
Genes: HTT

## TSPY3
testis specific protein, Y-linked 3.  (NCBI Entrez Gene Database, 728137)
Genes: UBC

## TMEM233
transmembrane protein 233.  (NCBI Entrez Gene Database, 387890)
Genes: UBC

## KRT12
keratin 12, type I. KRT12 encodes the type I intermediate filament chain keratin 12, expressed in corneal epithelia. Mutations in this gene lead to Meesmann corneal dystrophy. [provided by RefSeq, Jul 2008] (NCBI Entrez Gene Database, 3859)
Genes: CRK, UBC, UCHL5

## RNF180
ring finger protein 180.  (NCBI Entrez Gene Database, 285671)
Genes: LYN, UBC, ZIC2

## FAM47B
family with sequence similarity 47, member B.  (NCBI Entrez Gene Database, 170062)
Genes: APP, LRRK2

## ZNF438
zinc finger protein 438.  (NCBI Entrez Gene Database, 220929)
Genes: NRF1

## DSCAML1
Down syndrome cell adhesion molecule like 1.  (NCBI Entrez Gene Database, 57453)
Genes: MAGI2, MAGI3, PLCL2

## SMIM4
small integral membrane protein 4.  (NCBI Entrez Gene Database, 440957)
Genes: NRF1

